Organism: Drosophila melanogaster
Source: Alliance of Genome Resources disease annotations
Evidence codes: IEA electronic annotation

Associated genes (1):
- Actn (alpha actinin): implicated via orthology, IEA based on ACTN1 (Hsa)

Disease: platelet-type bleeding disorder 15
A blood platelet disease characterized by autosomal dominant inheritance of macrothrombocytopenia with little or no bleeding tendency and normal in vitro platelet function that has material basis in heterozygous mutation in the ACTN1 gene on chromosome 14q.
Identifier: DOID:0111053
Synonyms: BDPLT15; Bleeding disorder platelet type macrothrombocytopenia; MACROTHROMBOCYTOPENIA, AUTOSOMAL DOMINANT, ACTN1-RELATED
Parent terms: is a autosomal dominant disease; is a thrombocytopenia; is a blood platelet disease; is a Inherited Blood Coagulation Disease; is a Hemorrhage
